# regulation of monoatomic anion transport

Organism: Canis lupus familiaris
Source: Gene Ontology annotations
Aspect: biological process
Evidence codes: IEA electronic annotation

Any process that modulates the frequency, rate or extent of the directed movement of anions, atoms or small molecules with a net negative charge into, out of or within a cell, or between cells, by means of some agent such as a transporter or pore.

Genes annotated directly (1):
- STC1 (stanniocalcin 1): involved in, IEA

Further genes annotated to more specific terms (3):
- ABCB1 (ATP binding cassette subfamily B member 1)
- ATP8B1 (ATPase phospholipid transporting 8B1)
- GABRE (gamma-aminobutyric acid type A receptor subunit epsilon)

Identifier: GO:0044070
Parent terms: is a regulation of monoatomic ion transport
Regulates: regulates monoatomic anion transport
Child terms with annotated genes: negative regulation of monoatomic anion transport (1); regulation of chloride transport (3)
